Organism: Rattus norvegicus
Source: Alliance of Genome Resources disease annotations
Evidence codes: IEA electronic annotation

Associated genes (1):
- Polg2 (DNA polymerase gamma 2, accessory subunit): implicated via orthology, IEA based on POLG2 (Hsa)

Disease: mitochondrial DNA depletion syndrome 16B
A mitochondrial DNA depletion syndrome characterized by childhood onset of progressive neuroophthalmic manifestation including optic atrophy, mixed polyneuropathy, spinal and cerebellar ataxia and generalized chorea that has material basis in homozygous mutation in the POLG2 gene on chromosome 17q23.
Identifier: DOID:0070447
Synonyms: MITOCHONDRIAL DNA DEPLETION SYNDROME 16B (NEUROOPHTHALMIC TYPE); MTDPS16B
Parent terms: is a autosomal recessive disease; is a mitochondrial DNA depletion syndrome; is a choreatic disease; is a polyneuropathy; is a optic atrophy; is a Spinocerebellar Ataxias
